Gene group: Tribbles pseudokinase family (TRIB)
Species: Homo sapiens
Database: HGNC gene groups
Description: The Tribbles (TRIB) family of serine/threonine pseudokinases function as important signalling mediators and scaffold subunits via the binding and modulation of several signalling molecules, including kinases, phosphatases, transcription factors and components of the ubiquitin–proteasome system. References: PMID:31621188, PMID:34205360.
Identifier: HGNC group 3417
Parent terms: subgroup of CAMK kinase families

Members (4):
STK40, TRIB1, TRIB2, TRIB3
